Organism: Homo sapiens
Source: Enrichr library Rare Diseases GeneRIF Gene Lists
Set type: genes associated with a disease
Resource: https://www.ncbi.nlm.nih.gov/gene/about-generif

Genes (51):
ABCA3, ANXA5, ARAF, BRAF, CD1A, CD274, COPA, CSF2RA, CTLA4, DCHS1, DNAJB9, DNAJC10, ERBB2, FGF1, GATA2, GRHL1, HLA-DPB1, HNF1A, HPS6, IFNG, IFNGR1, IL11, IL13RA1, IL17A, IL6,
ITGA3, JAG2, LAMP3, LIF, LRBA, MAP2K1, MARS1, MUC1, NKX2-1, NOD2, NOTCH1, PRTN3, PTPN22, SERPINA1, SFTPB, SFTPC, SMAD6, SPP1, STAT3, STAT5B, STING1, TGFB1, TMEM67, TNF, VEGFA,
WT1

Set: Children's interstitial lung disease
